# ESRRG (estrogen related receptor gamma)

Organism: Homo sapiens
Source: TransmiR v3, ChIP-seq

Level 1: binding at a predicted promoter (107):
hsa-mir-185, hsa-let-7g, hsa-mir-5093, hsa-mir-12122, hsa-mir-4306, hsa-mir-6728, hsa-mir-4650-1, hsa-mir-607, hsa-mir-3074, hsa-mir-1258, hsa-mir-4728, hsa-mir-1199, hsa-mir-6731, hsa-mir-6762, hsa-mir-5006, hsa-mir-1343, hsa-let-7d, hsa-mir-7151, hsa-mir-6810, hsa-mir-582, hsa-mir-4734, hsa-mir-5699, hsa-mir-6730, hsa-mir-548s, hsa-mir-4672,
hsa-mir-6863, hsa-mir-6515, hsa-mir-3197, hsa-mir-6798, hsa-mir-635, hsa-mir-3059, hsa-mir-4683, hsa-mir-10526, hsa-mir-6132, hsa-mir-6789, hsa-mir-573, hsa-mir-24-2, hsa-mir-30d, hsa-mir-33b, hsa-mir-5191, hsa-mir-30b, hsa-mir-486-2, hsa-mir-4257, hsa-mir-3152, hsa-mir-12136, hsa-mir-647, hsa-mir-7-3, hsa-mir-22, hsa-mir-4785, hsa-mir-587,
hsa-mir-125b-1, hsa-mir-6824, hsa-mir-4437, hsa-mir-1238, hsa-mir-1231, hsa-mir-3175, hsa-mir-3159, hsa-mir-7113, hsa-mir-4506, hsa-mir-7978, hsa-mir-194-2, hsa-mir-10525, hsa-mir-192, hsa-mir-27a, hsa-mir-651, hsa-mir-4701, hsa-mir-4706, hsa-mir-4253, hsa-mir-1227, hsa-mir-5584, hsa-mir-1276, hsa-mir-3960, hsa-mir-1914, hsa-let-7a-1, hsa-mir-8075,
hsa-mir-4691, hsa-mir-548bb, hsa-mir-6742, hsa-mir-4699, hsa-mir-4640, hsa-let-7a-2, hsa-mir-3200, hsa-mir-5694, hsa-mir-6856, hsa-mir-5194, hsa-mir-6794, hsa-mir-1302-3, hsa-mir-548v, hsa-mir-12128, hsa-mir-208b, hsa-mir-6777, hsa-mir-3688-2, hsa-let-7f-1, hsa-mir-2861, hsa-mir-100, hsa-mir-4726, hsa-mir-23a, hsa-mir-3158-2, hsa-mir-4780, hsa-mir-568,
hsa-mir-7973-1, hsa-mir-4487, hsa-mir-6860, hsa-mir-4451, hsa-mir-4779, hsa-mir-3621, hsa-mir-3190

Level 2: binding at a promoter supported by high-throughput data (34):
- hsa-mir-107
- hsa-mir-1273d
- hsa-mir-1273f
- hsa-mir-1273g
- hsa-mir-1307
- hsa-mir-208a
- hsa-mir-30c-1
- hsa-mir-30e
- hsa-mir-3145
- hsa-mir-3153
- hsa-mir-3607
- hsa-mir-3653
- hsa-mir-3654
- hsa-mir-4485
- hsa-mir-4504
- hsa-mir-4512
- hsa-mir-4647
- hsa-mir-4721
- hsa-mir-4796
- hsa-mir-5095
- hsa-mir-5697
- hsa-mir-571
- hsa-mir-612
- hsa-mir-636
- hsa-mir-642a
- hsa-mir-6505
- hsa-mir-6717
- hsa-mir-6722
- hsa-mir-6776
- hsa-mir-6827
- hsa-mir-6838
- hsa-mir-6844
- hsa-mir-6846
- hsa-mir-6890
